Organism: Homo sapiens
Source: LncTarD

Positively regulated targets (1):
- HEY2 (hes related family bHLH transcription factor with YRPW motif 2): Non-small cell lung cancer, ceRNA(miR-448), cell proliferation(+);cell invasion(+);cell migration(+);epithelial to mesenchymal transition(+); PMID 30257372

Regulator (lncRNA or gene): PRNCR1 (prostate cancer associated non-coding RNA 1)
